Disease: Dry age-related macular degeneration
Species: Homo sapiens
Database: DisGeNET, all sources
UMLS: C3888461
Class: Anatomical Abnormality

Score below 0.1, mostly text-mined (11):
GABPA CFH NFE2L2 BMP4 CNTF RPE ELOVL4 RIPK1 ATP6AP2 PPARGC1A HMCN1
